adult midgut interstitial cell
Drosophila melanogaster, Alliance of Genome Resources curated wild-type expression

Interstitial cell of the adult midgut. It is found in the anterior midgut subregions of region R3 (R3a and R3b, copper cell region), interspersed with copper cells. They have apically localized nuclei, short microvilli in the apical membrane and a broad apical profile. The interstitial cell arches over the apex of the copper cell, forming a narrow channel that connects the apical invagination of the copper cell to the gut lumen. The highly folded area of apicolateral contact between copper and interstitial cells contains smooth septate junctions.

Identifier: FBbt:00110909
Synonyms: mEC; middle EC
Parent terms: is a midgut interstitial cell; is a enterocyte of middle adult midgut epithelium; part of adult midgut region R3ab

Genes expressed here (2):
- Bsg (Basigin): (adult stage, in situ reporter) PMID:21984734
- lab (labial): (adult stage, immunohistochemistry) PMID:21984734
